GO Biological Process Annotations 2015
Organism: Homo sapiens
Source: Harmonizome

ADAM8, OLFM4 (regulation of neutrophil extravasation; Any process that modulates the frequency, rate or extent of neutrophil extravasation. (Gene Ontology, GO_2000389))
MICAL1, MICAL2 (sulfur oxidation; The chemical reactions and pathways resulting the addition of oxygen to elemental sulfur. (Gene Ontology, GO_0019417))
SLC15A2 (dipeptide transport; The directed movement of a dipeptide, a combination of two amino acids by means of a peptide (-CO-NH-) link, into, out of or within a cell, or between cells, by means of some agent such as a transporter or pore. (Gene Ontology, GO_0042938))
STEAP1, STEAP1B, STEAP2, STEAP3, STEAP4 (ferric iron import; The directed movement of ferric iron (Fe(III) or Fe3+) ions into a cell or organelle. (Gene Ontology, GO_0033216))
ATAT1 (alpha-tubulin acetylation; The addition of an acetyl group to the lysine 40 residue of alpha-tubulin. (Gene Ontology, GO_0071929))
CASP1, P2RX7, PANX1 (positive regulation of interleukin-1 alpha secretion; Any process that activates or increases the frequency, rate or extent of the regulated release of interleukin-1 alpha from a cell. (Gene Ontology, GO_0050717))
NOP58 (snrnp protein import into nucleus; The directed movement of a small nuclear ribonucleoprotein from the cytoplasm into the nucleus, across the nuclear membrane. (Gene Ontology, GO_0006608))
NSMCE2, SMC5 (positive regulation of sister chromatid cohesion; Any process that activates or increases the frequency, rate or extent of sister chromatid cohesion. (Gene Ontology, GO_0045876))
SLC22A13 (nicotinate transport; The directed movement of a nicotinateacetate into, out of or within a cell, or between cells, by means of some agent such as a transporter or pore. (Gene Ontology, GO_2001142))
NUDT3 (diphosphoinositol polyphosphate catabolic process; The chemical reactions and pathways resulting in the breakdown of a diphosphoinositol polyphosphate, 1,2,3,4,5,6-cyclohexanehexol with one or more diphosphate groups and multiple monophosphate groups attached. (Gene Ontology, GO_0071544))
CYP4A11, CYP4F12, CYP4F2, CYP4F3 (icosanoid catabolic process; The chemical reactions and pathways resulting in the breakdown of icosanoid. (Gene Ontology, GO_1901523))
EQTN, SYT6, ZP4 (acrosomal vesicle exocytosis; The release of intracellular molecules contained within the acrosomal granule by fusion of the vesicle with the plasma membrane of the oocyte, requiring calcium ions. (Gene Ontology, GO_0060478))
ZNF16 (response to sodium dodecyl sulfate; Any process that results in a change in state or activity of a cell or an organism (in terms of movement, secretion, enzyme production, gene expression, etc.) as a result of a sodium dodecyl sulfate (SDS) stimulus. (Gene Ontology, GO_0072706))
AGT, EDNRA, NAA35 (smooth muscle cell proliferation; The multiplication or reproduction of smooth muscle cells, resulting in the expansion of a cell population. (Gene Ontology, GO_0048659))
F2RL1, STX4 (positive regulation of eosinophil activation; Any process that activates or increases the frequency, rate or extent of eosinophil activation. (Gene Ontology, GO_1902568))
GFPT1, GFPT2, GNPNAT1, PGM3, UAP1 (udp-n-acetylglucosamine biosynthetic process; The chemical reactions and pathways resulting in the formation of UDP-N-acetylglucosamine, a substance composed of N-acetylglucosamine, a common structural unit of oligosaccharides, in glycosidic linkage with uridine diphosphate. (Gene Ontology, GO_0006048))
CYLD, RIPK1, SIRT2 (ripoptosome assembly involved in necroptotic process; The aggregation, arrangement and bonding together of ripoptosome components leading to a necroptotic process. (Gene Ontology, GO_1901026))
NEK2 (negative regulation of centriole-centriole cohesion; Any process that stops, prevents or reduces the frequency, rate or extent of centriole-centriole cohesion. (Gene Ontology, GO_1903126))
SORD (hexitol catabolic process; The chemical reactions and pathways resulting in the breakdown of hexitols, any alditol with a chain of six carbon atoms in the molecule. (Gene Ontology, GO_0019407))
IL13RA1 (interleukin-13-mediated signaling pathway; A series of molecular signals initiated by the binding of interleukin-13 to a receptor on the surface of a cell, and ending with regulation of a downstream cellular process, e.g. transcription. (Gene Ontology, GO_0035772))
RAB1A, TBC1D20 (cargo loading into copii-coated vesicle; The formation of a protein complex between the COPII coat proteins and proteins that are going to be transported by the COPII vesicle to the Golgi. (Gene Ontology, GO_0090110))
HP1BP3 (regulation of nucleus size; Any process that modulates the size of the nucleus. (Gene Ontology, GO_0097298))
FGFR2, ID2, PITX2, SOX17 (endodermal digestive tract morphogenesis; The process in which the anatomical structures of the endodermal digestive tract are generated and organized. The endodermal digestive tract includes those portions of the digestive tract that are derived from endoderm. (Gene Ontology, GO_0061031))
KMT2B, NPM2 (oocyte differentiation; The process in which a relatively unspecialized immature germ cell acquires the specialized features of a mature female gamete. (Gene Ontology, GO_0009994))
ABR, BCR, CD300A, SYK (regulation of neutrophil activation; Any process that modulates the frequency, rate or extent of neutrophil activation. (Gene Ontology, GO_1902563))
ACE, ATXN1L, EIF2AK2, N4BP2L2, PDCD2 (regulation of hematopoietic stem cell proliferation; Any process that modulates the frequency, rate or extent of hematopoietic stem cell proliferation. (Gene Ontology, GO_1902033))
CLIP3, GOLGA7, ZDHHC21, ZDHHC7, ZDHHC9 (peptidyl-s-diacylglycerol-l-cysteine biosynthetic process from peptidyl-cysteine; The modification of peptidyl-cysteine to form peptidyl-S-diacylglycerol-L-cysteine; the oleate and palmitate actually represent mixtures of saturated (generally at 3') and unsaturated (generally at 2') fatty acids. (Gene Ontology, GO_0018231))
CD8A (cytotoxic t cell differentiation; The process in which a relatively unspecialized T cell acquires specialized features of a cytotoxic T cell. (Gene Ontology, GO_0045065))
PLA2G7 (lipoprotein oxidation; The modification of a lipoprotein by oxidation of one or more amino acids or the lipid group. (Gene Ontology, GO_0042161))
ITCH, PARK7, SART3, TRIM21, VCP (regulation of protein deubiquitination; Any process that modulates the frequency, rate or extent of protein deubiquitination. Protein deubiquitination is the removal of one or more ubiquitin groups from a protein. (Gene Ontology, GO_0090085))
